Organism: Bos taurus
Source: Gene Ontology annotations
Aspect: cellular component
Further genes annotated only to more specific terms: 2915
Evidence codes: IBA biological aspect of ancestor; IEA electronic annotation; ISS sequence or structural similarity

Genes annotated directly (8):
- LAPTM4B (lysosomal protein transmembrane 4 beta): located in, IEA; ISS
- RAB20 (RAB20, member RAS oncogene family): is active in, IBA | located in, IEA
- RAB32 (RAB32, member RAS oncogene family): is active in, IBA | located in, IEA
- RAB38 (RAB38, member RAS oncogene family): is active in, IBA | located in, IEA
- RHEB (Ras homolog, mTORC1 binding): is active in, ISS | located in, ISS; IEA
- RHEBL1 (RHEB like 1): located in, IEA; ISS
- SLC2A4 (solute carrier family 2 member 4): is active in, IBA | located in, ISS; IEA
- TAAR1 (trace amine associated receptor 1): is active in, IEA

Genes annotated directly: located in, IEA (248):
A0A3Q1MPW3, A0A3Q1NM14, A0A3Q1NMV1, A0AAA9RWJ6, A0AAA9RZ86, A0AAA9S9I6, A0AAA9SGM6, A0AAA9TEL7, A0ABI0NSB2, ABCA14, ABCA3, ABCC11, ABCG1, ADAM15, ADAM22, ADTRP, AIG1, ANKRD27, AP1B1, AP1G2, AP2B1, AP4S1, APP, ARHGAP32, ATP2C1,
ATP2C2, ATP6AP1, ATP6AP1L, ATP8A1, ATP8B2, ATP8B4, ATP9A, ATP9B, BET1, CALR, CAMK1G, CCDC136, CDC42EP1, CDC42EP2, CDC42EP4, CDC42EP5, CEP68, CEPT1, CHPT1, CLINT1, CNMD, CPE, CRACR2A, CREG1, CREG2,
DMTN, DNM2, DRAM1, DRAM2, DYSF, ENTPD2, ENTPD3, ENTPD4, ENTPD7, F1MIL7, F1ML34, F1MY67, FAF1, FIG4, FNDC3A, FNDC3B, G3MYK6, GALNTL5, GASK1A, GASK1B, GCA, GKN1, GNPTG, GOLT1A, GOLT1B,
ICA1, ICA1L, IFT27, IGF2R, ILDR1, ILDR2, JAK1, JAK2, JAK3, KCNQ1, KIAA0319, KIAA0319L, LAMP3, LAPTM4A, LAPTM5, LARS1, LMAN1, LMAN1L, LMAN2L, LMTK1, LMTK2, LMTK3, LOC104968422, LOC112442239, LOC112442378,
LOC112442379, LOC112442412, LOC112447392, LOC510904, LOC513941, LOC514552, LOC516849, LOC519202, LOC527385, LOC528332, LOC536660, LOC617141, LOC789418, LRIT1, LSR, LZTR1, M6PR, MAN1A1, MAN1A2, MARCHF11, MARK2, MFSD8, MGC139164, MINAR1, MINAR2,
MMD2, MMGT1, MPPE1, MTMR1, MTMR4, MTMR7, MTOR, NCSTN, NDFIP1, NHERF1, NHERF2, NOS1, NOTCH3, NPC1, NPC1L1, NRBP1, NUCB1, NUCB2, PARD3B, PCSK4, PCSK5, PCSK7, PGAP3, PI4KB, PICALM,
PITPNM1, PITPNM2, PITPNM3, PJVK, PLD1, PLEKHF2, PRICKLE1, PSEN1, PSEN2, PTPN1, PTPN2, RAB11A, RAB11B, RAB24, RAB27A, RAB27B, RAB33A, RAB37, RAB44, RAB4B, RAP2A, RAP2B, RAP2C, RHBDF1, RHBDF2,
RND2, RNF186, RNF5, RNFT1, RUFY3, SEC22B, SEC31A, SFT2D1, SFT2D2, SFT2D3, SFTPA1, SIPA1, SLC22A12, SLC22A14, SLC22A15, SLC22A23, SLC22A3, SLC22A31, SLC27A1, SLC2A10, SLC2A12, SLC35B4, SLC35F1, SLC35F2, SLC35F6,
SLC37A4, SLC50A1, SNAP47, SNTB1, SNX11, SNX5, SNX6, SPHK2, SPNS2, SPPL3, SRI, STX12, STX2, SYT7, SYTL1, SYTL3, TM6SF2, TMEM163, TMEM43, TMEM63A, TOR1A, TOR1AIP1, TOR1AIP2, TOR1B, TOR4A,
TRPC2, TXNDC5, TXNDC8, UBIAD1, USP32, VAMP2, VAMP3, VAMP5, VAMP7, VPS39, VPS45, VTA1, VTI1A, VTI1B, YIPF1, YIPF2, YIPF4, YIPF5, YIPF6, YIPF7, ZDHHC12, ZFYVE27, ZNRF4

Genes annotated directly: is active in, IBA (44):
- AGPAT3 (1-acylglycerol-3-phosphate O-acyltransferase 3)
- AGPAT4 (1-acylglycerol-3-phosphate O-acyltransferase 4)
- BPNT2 (3'(2'), 5'-bisphosphate nucleotidase 2)
- CDK5RAP3 (CDK5 regulatory subunit associated protein 3)
- CHID1 (chitinase domain containing 1)
- CLPTM1 (CLPTM1 regulator of GABA type A receptor forward trafficking)
- CLPTM1L (CLPTM1 like)
- CYB5D2 (cytochrome b5 domain containing 2)
- DNAJC1 (DnaJ heat shock protein family (Hsp40) member C1)
- FKBP8 (FKBP prolyl isomerase 8)
- IFT22 (intraflagellar transport 22)
- LOC101904627 (transmembrane protein 230-like)
- LRPAP1 (LDL receptor related protein associated protein 1)
- NENF (neudesin neurotrophic factor)
- PGRMC1 (progesterone receptor membrane component 1)
- PGRMC2 (progesterone receptor membrane component 2)
- PLD3 (phospholipase D family member 3)
- POGLUT1 (protein O-glucosyltransferase 1)
- RAB17 (RAB17, member RAS oncogene family)
- RAB19 (RAB19, member RAS oncogene family)
- RAB1B (RAB1B, member RAS oncogene family)
- RAB21 (RAB21, member RAS oncogene family)
- RAB5A (RAB5A, member RAS oncogene family)
- RAB5B (RAB5B, member RAS oncogene family)
- RAB6A (RAB6A, member RAS oncogene family)
- RABL3 (RAB, member of RAS oncogene family like 3)
- RNF139 (ring finger protein 139)
- RNF145 (ring finger protein 145)
- SSR4 (signal sequence receptor subunit 4)
- STX17 (syntaxin 17)
- STX19 (syntaxin 19)
- STX1A (syntaxin 1A)
- STX1B (syntaxin 1B)
- STX4 (syntaxin 4)
- STX5 (syntaxin 5)
- STX7 (syntaxin 7)
- STX8 (syntaxin 8)
- SYVN1 (synoviolin 1)
- TEX28 (testis expressed 28)
- TMCC3 (transmembrane and coiled-coil domain family 3)
- TMEM230 (transmembrane protein 230)
- TMX1 (thioredoxin related transmembrane protein 1)
- VMA12 (vacuolar ATPase assembly factor VMA12)
- VMP1 (vacuole membrane protein 1)

Genes annotated directly: located in, ISS; IEA (10):
MAP1LC3B MAP1LC3A CCDC25 CHP1 RNF128 GABARAP RNF34 SLC6A4 DNM1L RNASEK

GO term: endomembrane system
A collection of membranous structures involved in transport within the cell. The main components of the endomembrane system are endoplasmic reticulum, Golgi bodies, vesicles, cell membrane and nuclear envelope. Members of the endomembrane system pass materials through each other or though the use of vesicles.
Identifier: GO:0012505
Parent terms: is a cellular anatomical structure
Child terms with annotated genes: nuclear envelope (284); endosome (748); endoplasmic reticulum (1371); Golgi apparatus (1033); clathrin-coated pit (48); transport vesicle (259); secretory granule (256); retromer complex (10); nuclear outer membrane-endoplasmic reticulum membrane network (883); spine apparatus (1); omegasome (3)
